Organism: Homo sapiens
Source: Harmonizome dataset GO Biological Process Annotations 2025
Set type: biological process
Association: gene-biological process associations from curated gene annotations
Measurement: association by literature curation

Genes (45):
ATF4, ATXN3, CASTOR1, CDPF1, DEPDC5, EIF2AK2, EIF2AK3, EIF2AK4, EIF2S1, FASN, FLCN, GCN1, GPR155, IMPACT, ITFG2, KICS2, KPTN, LARP1, LARS1, MAP3K5, MAPK1, MAPK3, MAPK8, MIOS, MTOR,
NPRL2, NPRL3, PEX2, PRKCH, PRKD1, RNF152, RRAGA, RRAGB, RRAGC, SAMTOR, SEH1L, SESN1, SESN2, SESN3, SH3GLB1, SZT2, TFEB, TRIM32, WDR24, WDR59

Set: response to amino acid starvation
Link: http://amigo.geneontology.org/amigo/term/GO:1990928
